Signature: Esophagus_Kimchi05_213genes
Species: Homo sapiens
Database: GeneSigDB
Description: Table1S. Selected genes  included in clusters  shown on Fig.2 and Fig.3
Tissue: Esophagus
Study organism: Human
Platform: affy_U133A
Source paper: PMID 15833844, Table1S1

Genes (175):
ABCC3, ADGRE5, ADK, AHR, AKR1B10, AKR1C2, AKR7A2, ALDH3A2, ALDH3B2, ALDH7A1, ANXA1, ANXA10, ANXA8, AOC1, AQP3, ARF6, ARL4D, ATP2A3, BMP2, CA2, CALML4, CAPN1, CASK, CBX3, CELSR2,
CLCA2, CLCA4, CLTB, COTL1, CSRP2, CTNNBIP1, CTSE, CXCL2, CYP3A5, DCTN3, DHRS1, DNAJA2, DSC2, DSC3, DSG3, DSP, DUSP1, DUSP7, EFNB2, EMP1, ESPL1, ETS2, F3, F5, FABP5P11,
FGFBP1, FGFR3, FKBP1A, FMO2, FZD10, GALNT6, GNA15, GPRC5C, GPX2, GPX3, GRN, GSN, HEXIM1, HK1, HLA-B, HLA-C, HLA-DRA, HLA-DRB1, HLA-DRB3, HLA-G, IFI35, IGFBP3, IL1B, IL1R2, IL1RN,
IL36G, ITGA6, ITGB4, ITPR3, IVL, JTB, KDELR2, KDELR3, KIF4A, KLK11, KLK13, KRT13, KRT14, KRT15, KRT18, KRT4, KRT5, KRT6A, KRT6B, LAMC2, LSM4, LTA4H, LY6D, LY75, LYN,
MAFB, MAL, MET, MID2, NAPA, NEK2, NPEPPS, PAPSS2, PARD3, PAX9, PCP4, PDIA4, PDIA5, PGAM4, PIM1, PITPNA, PITX1, PLAUR, PPL, PPP1R3C, PRDX6, PTGS1, PTN, PTPRZ1, RAB11A,
RANBP9, RCN1, RELB, RHCG, RIT1, S100A12, S100A14, S100A2, S100A8, S100A9, SASH1, SERPINB1, SERPINB2, SERPINB3, SERPINB4, SFXN3, SLC6A14, SP110, SPINK5, SPRR1A, SPRR1B, SPRR2B, SPRR2G, SPRR3, TAPBP,
TBX3, TCF7L2, TFAP2C, TFPI, TIAM1, TIMP1, TMEM97, TMPRSS11D, TMPRSS11E, TNFRSF6B, TNFSF13, TOM1, TPD52L1, TPX2, TRIM13, TRIM16L, TRIM29, TSPAN8, TUBB2B, TUBB6, U4, VAMP3, VSNL1, YBX3, Y_RNA
